Organism: Aspergillus nidulans FGSC A4
Source: Gene Ontology annotations
Aspect: molecular function
Evidence codes: IEA electronic annotation

Genes annotated directly (3):
- ANIA_03027: enables, IEA
- ANIA_01510 (ER oxidoreductin): enables, IEA
- ANIA_03759: enables, IEA

GO term: thiol oxidase activity
Catalysis of the reaction: 2 R'C(R)SH + O2 = R'C(R)S-S(R)CR' + 2 H2O2.
Identifier: GO:0016972
Parent terms: is a disulfide oxidoreductase activity; is a oxidoreductase activity, acting on a sulfur group of donors, oxygen as acceptor
Child terms with annotated genes: flavin-dependent sulfhydryl oxidase activity (2)
